Organism: Candida parapsilosis CDC317
Source: Gene Ontology annotations
Aspect: molecular function
Evidence codes: IEA electronic annotation

Genes annotated directly (2):
- CPAR2_602860 (uncharacterized protein): enables, IEA
- MYO5 (myosin 5): enables, IEA

GO term: Arp2/3 complex binding
Binding to an Arp2/3 complex, a protein complex that contains two actin-related proteins, Arp2 and Arp3, and five novel proteins (ARPC1-5).
Identifier: GO:0071933
Parent terms: is a protein-containing complex binding
